Clear-cell metastatic renal cell carcinoma
Homo sapiens, DisGeNET, all sources

UMLS: C2931852
Class: Neoplastic Process

Score 0.3 or more (4):
- VEGFA (vascular endothelial growth factor A)
- FLT4 (fms related receptor tyrosine kinase 4)
- DNMT1 (DNA methyltransferase 1)
- DNMT3A (DNA methyltransferase 3 alpha)

Score 0.1 to 0.3 (1):
VHL

Score below 0.1, mostly text-mined (255):
CA9, BAP1, CD274, HIF1A, CCND1, CRP, EPAS1, MTOR, KIT, STAT3, TGFB1, SPOP, PBRM1, MIR141, ACAT1, ACLY, PLIN2, AKT1, ANPEP, CD44, EPO, ERBB4, FOLH1, GGT1, KRT7,
MME, NNMT, ABCB1, HNF1B, TFE3, TGFBI, VIM, APLN, RASSF1, RNF139, SLCO6A1, GATA5, GSTK1, MIR10B, MIR126, MIR145, MIR155, MIR210, MIR221, ACTN4, APLNR, AHR, ALB, ALDOA, ALK,
ANGPT2, ANXA2, APLP2, AR, ARHGDIB, AVP, AVPR2, BCL2, CEACAM1, VPS51, CCT6A, CD28, CD34, CD70, CDKN2A, CDR2, CHI3L1, CCR6, ABCC2, MAP3K8, CLDN7, CTLA4, CTNNB1, CUX1, DAG1,
DPP6, EPHA2, ELAVL2, ERBB2, ERBB3, ESRRA, ESRRG, FH, FHIT, FOXC2, FN1, GATA3, GSTM1, HMMR, HNF4A, IARS1, IFI27, IGFBP3, IL2, IL6, IL13RA2, IDO1, INSR, ITPR2, CD82,
KHK, KLK1, KPNA2, KRT19, LDLR, LOX, EPCAM, MAP3K5, MET, MMP2, MMP9, NT5E, SERPINE1, PRKN, PDCD1, PDGFRA, SLC25A3, PIK3CB, PKM, PRCC, PRKCE, MAPK3, KLK7, KLK6, PSMD9,
PTEN, PTHLH, REG1A, S100A1, SCD, CXCL12, SDHB, SDHC, SFRP1, SLC6A3, SMARCA1, SOD2, SOX2, SOX12, SPARC, STK11, TCEA1, ELOC, ZEB1, TEK, TERT, TFAP2A, TGFA, TIMP1, TWIST1,
KDM6A, VCAM1, VDR, NSD2, WNT7A, PAX8, CXCR4, CUBN, SLC7A5, DYSF, CUL2, TNFSF11, UNC5C, F2RL3, RGN, PIWIL1, CD163, ADIPOQ, GSTO1, APOBEC3B, KIF20B, SART3, RBX1, PTPRU, FLOT1,
ZNRD2, DCTN6, FERMT2, SOX30, FSTL1, ZHX1, ZHX2, MMRN1, PDZD2, ZHX3, SIRT3, HYAL4, PATZ1, LAT, SND1, NOB1, SETD2, HILPDA, EHD4, NOX4, FOXP3, TMED7, NUSAP1, TNFRSF12A, TRIM33,
WWOX, IMP3, DOK4, RCC2, BCCIP, RETN, ACKR3, SLC39A10, GFOD3P, NDRG2, CIP2A, EPS8L2, MUL1, CLIP4, SPRING1, JADE1, MED8, GSTO2, PIWIL4, TMED6, CBLL2, FLCN, LINC01193, ANKRD37, TICAM2,
LINC-PINT, MIR122, MIR129-2, MIR130B, MIR139, MIR15A, MIR184, MIR199B, MIR203A, MIR21, MIR224, MIR29B1, MIR29B2, MIR34A, MIR330, MIR378A, MIR495, GGTLC5P, MIR629, MIR646, NALF1, GGTLC3, GGT2P, GGTLC4P, TMED7-TICAM2,
LUCAT1, MNS16A, LNCARSR, LOC112694756, H3P23
